GO term: adenylate cyclase binding
Species: Dictyostelium discoideum
Database: Gene Ontology annotations
Description: Binding to an adenylate cyclase.
Identifier: GO:0008179
Synonyms: adenylyl cyclase binding
Parent terms: is a enzyme binding
Aspect: molecular function
Evidence codes: IBA biological aspect of ancestor

Genes annotated directly (1):
- cap (cyclase associated protein): enables, IBA
